# Oocyte, Ovary

Organism: Mus musculus
Source: CellMarker 2.0
Tissue: Ovary
Condition: normal

Marker genes (2):
- Gdf9 (growth differentiation factor 9): experiment (PMID 34715637)
- Slc39a10 (solute carrier family 39 (zinc transporter), member 10): experiment (PMID 19539053)

Cell Ontology: CL:0000023
Papers: Identification of novel oocyte and granulosa cell markers. Gene expression patterns : GEP 2009 (PMID 19539053) | Generation of offspring-producing 3D ovarian organoids derived from female germline stem cells and their application in toxicological detection. Biomaterials 2021 (PMID 34715637)
